# bacterial pneumonia

Organism: Rattus norvegicus
Source: Alliance of Genome Resources disease annotations
Evidence codes: IDA direct assay; IEA electronic annotation; IEP expression pattern

A pneumonia involving inflammation of the lungs caused by bacteria.

Associated genes (34):
- C3 (complement C3): marker via orthology, IEA based on C3 (Hsa) | marker, IEP PMID:17956621
- Cat (catalase): implicated, IDA PMID:19842849
- Chi3l1 (chitinase 3 like 1): marker via orthology, IEA based on CHI3L1 (Hsa)
- Crp (C-reactive protein): marker via orthology, IEA based on CRP (Hsa)
- Csf3 (colony stimulating factor 3): implicated via orthology, IEA based on CSF3 (Hsa) | marker via orthology, IEA based on CSF3 (Hsa)
- Cxcl1 (C-X-C motif chemokine ligand 1): marker, IEP PMID:11052817
- Cxcl2 (C-X-C motif chemokine ligand 2): marker, IEP PMID:11052817
- Cxcl3 (C-X-C motif chemokine ligand 3): marker, IEP PMID:11052817
- Cyp2j4 (cytochrome P450, family 2, subfamily j, polypeptide 4): marker, IEP PMID:14766666
- Defb3 (beta-defensin 3): marker via orthology, IEA based on DEFB4A (Hsa)
- Defb4 (defensin beta 4): marker via orthology, IEA based on DEFB4A (Hsa)
- Defb5 (defensin beta 5): marker via orthology, IEA based on DEFB4A (Hsa)
- F2 (coagulation factor II, thrombin): marker, IEP PMID:21897338
- Fn1 (fibronectin 1): implicated, IDA PMID:12065530
- Grk2 (G protein-coupled receptor kinase 2): marker via orthology, IEA based on GRK2 (Hsa)
- Hp (haptoglobin): marker via orthology, IEA based on HP (Hsa)
- Il17f (interleukin 17F): marker, IEP PMID:31614857
- Il1b (interleukin 1 beta): implicated via orthology, IEA based on IL1B (Hsa)
- Il1rl1 (interleukin 1 receptor-like 1): marker, IEP PMID:29508184
- Itgb3 (integrin subunit beta 3): marker, IEP PMID:15114484
- Lbp (lipopolysaccharide binding protein): implicated via orthology, IEA based on LBP (Hsa)
- Mbl2 (mannose binding lectin 2): implicated via orthology, IEA based on MBL2 (Hsa)
- Mmp9 (matrix metallopeptidase 9): marker via orthology, IEA based on MMP9 (Hsa)
- Mpo (myeloperoxidase): marker via orthology, IEA based on MPO (Hsa)
- Pdpn (podoplanin): marker, IEP PMID:7864138
- Pecam1 (platelet and endothelial cell adhesion molecule 1): marker, IEP PMID:12524254
- Sftpa1 (surfactant protein A1): marker, IEP PMID:12169586
- Sftpb (surfactant protein B): marker via orthology, IEA based on SFTPB (Hsa) | marker, IEP PMID:12169586 | implicated via orthology, IEA based on SFTPB (Hsa)
- Sftpc (surfactant protein C): marker, IEP PMID:12169586
- Sftpd (surfactant protein D): marker via orthology, IEA based on SFTPD (Hsa) | marker, IEP PMID:12169586
- Tlr2 (toll-like receptor 2): implicated, IDA PMID:19844782
- Tlr6 (toll-like receptor 6): implicated, IDA PMID:19844782
- Tnf (tumor necrosis factor): implicated via orthology, IEA based on TNF (Hsa) | marker via orthology, IEA based on TNF (Hsa)
- Trem1 (triggering receptor expressed on myeloid cells 1): implicated, IDA PMID:16960786 | marker via orthology, IEA based on TREM1 (Hsa)

Further genes annotated to more specific terms (7):
Ace, Ada, Edn1, Galc, Il13, Il1a, Tlr5

Identifier: DOID:874
Synonyms: bacterial pneumonias; gram-negative pneumonia; pneumonia due to other gram-negative bacteria
Parent terms: is a pneumonia; is a Bacterial Lung Diseases
Child terms with annotated genes: aspiration pneumonia (6); Legionnaires' disease (3); Mycoplasma pneumoniae pneumonia (5)
